L-363
Homo sapiens, Enrichr library DepMap CRISPR GeneDependency CellLines 2023

Set type: genes whose CRISPR knockout reduces the fitness of a cancer cell line
Resource: https://depmap.org/

Genes (713):
YJEFN3, TIPE2, CUL2, KMT2A, RTRAF, EP300, DET1, SUPT7L, CHUK, TSC1, SRRD, VPS54, NTAN1, CARS2, GCN1, RARS2, OR2V1, WDR73, ADAMTSL4, POLG2, NSRP1, NSUN4, VPS37C, SUPT20H, KIFBP,
RGP1, DLST, STEEP1, MEF2C, ARHGAP11A, ELF2, LRRC37A3, FAF2, UBIAD1, QRSL1, UBE4B, ZBTB7A, SCO1, DROSHA, H3C11, RPL6, NDUFB1, OR7G1, MYBL2, FLCN, FBXO42, SEPSECS, HEATR6, PIM2, UQCRB,
COG4, G6PD, MED10, SLC3A2, RAD51B, WDR20, MRPL28, PFAS, PRAMEF18, IER3IP1, KIF18B, FAM50A, ACD, ENHO, VPS53, ORC2, RCOR3, CXXC1, FZR1, BATF2, COP1, SNRPD3, DNAJA1, DHODH, SP1,
MRPS28, RHOA, NFKBIA, HSD17B10, VPS16, EIPR1, CNTNAP3, TMSB10, UNC45A, SEPTIN2, SCYL1, PIK3R4, EMC8, LRRC71, RAB1A, DICER1, CA5A, PCYT2, DUXA, SLC1A5, FPGS, DDX39A, H2AC8, AMBRA1, NR2C2AP,
EIF4H, COL26A1, PTTG1, HSPA14, PMVK, HEXIM1, CTBP2, KDSR, LSM12, NSMCE1, FOXK1, OR6C6, RBM10, GNG5, ATP5ME, UFL1, COX16, TFB1M, SPMAP1, DRG1, LIN54, NDUFB8, EMC6, RNASEH2A, KCNK7,
RNASEK, PTAR1, MRPL19, MAP1LC3B, SDHB, TUBG2, KCTD10, PRDM1, TAF1D, COA6, CMC1, DIDO1, EPM2AIP1, MRPS9, PDCD6IP, PPP2R2A, SMG1, LRRC37B, LEMD3, HDAC1, RBSN, KRT8, IGF1R, TWNK, LCMT1,
COG2, ADIPOR2, ALG9, MRE11, WAPL, KDM8, MRPL12, ATXN2L, ALAD, PRCC, UBR5, YIPF5, MRPL17, LAMTOR4, MIOS, IRS1, UNC50, MRPL58, CABIN1, TUBD1, MBD2, ARMH3, DNAJB12, VTI1B, OR5AU1,
TFPT, ITPK1, POU2F1, TRMT1, ARID1A, ARMCX6, ANKRD49, RPL15, CRAMP1, BCS1L, DCPS, RRAGA, COG7, LYPLA1, MRPL18, SRM, AQP7, CKS2, MRPL2, PBRM1, ATP2C1, RIPK3, PDXDC1, HSF1, LUC7L2,
LRP10, MRPL14, NDUFB4, TADA1, NPEPPS, PTBP1, B4GALT3, SMAD7, RPL7L1, ZNF322, BRAP, MRPS15, MRPS7, MRPS26, MMGT1, IRF4, TRMT6, DPH2, PARS2, MBNL1, ORC3, RPRD1B, RICTOR, FBLIM1, MEAF6,
RAB7A, VPS45, EHMT2, PDCD5, CAMLG, TXNDC9, ZC3H13, DND1, ARL8B, MRPL40, STT3B, PIGO, TRNAU1AP, SVBP, TSEN34, MPDU1, CEP85, ARHGAP45, MAPK6, PSTK, BRD2, COASY, MED23, DOT1L, TMEM54,
MICOS10, LCE2C, TUBE1, DDX1, TRIB1, AIFM1, FKBP1A, JUNB, EMC2, LCE1F, PNISR, FURIN, LGALS3BP, ACSL4, CEP55, GNA11, GMNN, SLC38A5, NACA2, DPH6, RAB6A, CDS2, PIK3CA, COX11, EPC1,
CTXN1, GFM1, TRAPPC13, EMC1, PIK3R1, PI4KB, CTC1, INTS10, RBM12, H1-4, HNRNPA2B1, B3GNT2, NDUFA9, SLC2A1, GADD45GIP1, TCF3, ARID2, POLR2M, SLC20A1, CCND2, NMNAT1, WDR59, ZRANB2, ZNF217, GPI,
MRPL20, PMM2, EED, RBM33, MRM2, TRMT61A, WDR48, CARM1, XAGE3, TAFAZZIN, SCNM1, PYM1, DCP2, PPA2, DPM3, ZFR, VPS52, PDSS2, MRPL46, BAP1, COA7, NME2, OR4K1, C10orf95, EIF4E2,
EZH2, TAF5L, CSNK2A3, UROS, RABIF, DDI2, VPS39, PPCS, CTBP1, RAB35, IKZF3, POT1, ATP1B3, MTRF1L, ATIC, CHCHD3, MED19, GOLGA6D, DPM2, SEL1L, CCNC, COX15, CCDC43, DOLPP1, COPRS,
EEF1A1, SMG8, CNOT11, MARCHF5, GET4, KCNJ9, MED24, MTHFD1, RRN3, RANBP1, MEN1, IKZF1, CDC25A, ATP5PF, ADAT3, TSC22D2, ANKRD55, GNA13, NDUFC1, C11orf58, RTTN, FCGR1A, SVEP1, RELB, PAXIP1,
PRORP, COG5, TOR2A, IDH3A, CERS2, SEMA6B, SMARCC1, HUS1, MICOS13, VPS29, BTAF1, RPL13A, ZNF468, STT3A, KLHL11, VAPA, NDUFS1, DDX28, EIF5B, RFK, MRPL16, RAB5IF, THAP12, INTS14, DHX30,
IPMK, DLD, AZIN1, DOLK, CNTNAP3B, TGIF2, STAG2, KAT7, BRD7, NDUFA13, NDUFV1, CEP43, ZNF638, PLEKHM1, AGAP9, MRPL15, GTF3C6, WDR36, HNRNPA1, CBLL1, HJV, POU5F1B, UBE3D, TADA3, DARS2,
COX4I1, CASC3, ZNHIT1, ATG9A, XRCC2, ZNRD2, MRPS6, PIGS, TEN1, ROCK2, BBLN, CNOT2, IKBKB, NDUFB2, ANKRD36, ALG6, LDB1, POLE3, SNRNP48, DUSP22, CPD, UQCR10, GTF2H5, TMEM147, COQ3,
GATC, MTA2, STK11, HMGN1, POU2AF1, ELL2, FNIP1, HEATR3, MRPL23, CIAO2A, SUZ12, MED15, POLG, EEFSEC, RELA, MED13L, BRCA2, SDHAF2, SUPT3H, RPL41, CBFB, MT2A, CD2BP2, ZBED4, WARS2,
RMI2, DNLZ, COQ2, CWC25, GRSF1, SLC52A2, STRIP1, GET1, RPL36A, POC1A, G3BP1, TXNRD1, DNAJB6, COA3, SEPHS2, CHKA, FKBPL, CENPO, NRAS, DPY30, SLC7A1, IWS1, PHF12, ATP5MG, NDUFS2,
HECTD1, DPM1, RNF168, MED16, TSC2, H1-5, IMMT, HIF1AN, PPCDC, ZMYND8, CSDE1, CENPP, JTB, CYC1, YTHDF2, WDR70, UMPS, NAMPT, MRPS31, NCLN, MRPS17, NDUFA10, TRIM8, EMC4, ANKRD52,
SCO2, C17orf58, RPRD2, RBM15, METTL1, SUMO2, CAB39, NDUFS7, CIT, DPPA2, BLTP2, RPL23A, TRMT10C, SLMAP, MAFB, PSME2, CDK6, TADA2B, SLC25A10, THOC6, GIGYF2, ARID3B, LENG8, H3C4, ZNF143,
TPRKB, TRAF2, TRUB2, STX4, MRPL24, IPPK, DDA1, SIK3, ECHDC2, PITPNB, OST4, NDUFS3, AHCYL1, OCLN, TYRO3, NFKB1, ZC3H10, ATXN7L3, CMTR2, COA5, TMEM41B, TGFBRAP1, STK40, EARS2, ELOF1,
THAP5, POLR3D, SH3GL1, AARS2, RNASEH2C, COXFA4, PRKRIP1, LEMD2, MTF1, RPSA, COX6B1, OAZ1, EIF3L, PAGR1, SDHA, CNPY2, SPINT1, MRPS25, NDUFAF3, ALG8, LARS2, TWF1, TFAP4, MGAT1, VMA21,
MYO18A, RDH5, FARS2, PDCL, ELOA, MCMBP, POLR1G, SLC7A5, CCDC47, ADAT2, H1-2, TMX2, DRAP1, REV3L, PIAS4, ZFP69, FASTKD5, CTDNEP1, STN1, PBX2, GART, CLDN6, CCDC6, MED7, RCC1L,
SLC4A7, ZFC3H1, PPP6C, SCAND1, MRPL9, GATB, UQCRQ, COX10, ZEB1, TAF3, KRTAP21-1, AURKAIP1, YWHAZ, HIGD2A, RAB13, NARS2, ACAD9, RPL35A, CHD8, CIART, MAPKAP1, COX5B, FBXO11, CPOX, ALG3,
RPS2, TAF6L, MAPKAPK5, ITPA, NDUFA2, RPL21, SNRPA, UFM1, RPIA, MRPL3, CNBP, PNKP, GCLC, INTS4, AP3B1, RIC8A, TMEM167A, RCOR1, PET117, SPRR1B, DPH1, NFKB2, OR2T2, RANBP3, KRT33A,
NISCH, UGP2, MIMS1, MRPS2, TAF13, DCAF15, PGM3, KMT5B, HSP90AB1, TEFM, NDUFA6, SPATA31A7, WASHC5, HK2, NDUFA8, UBE2V1, KDM1A, WHR1, CAD, PTP4A1, ZNF236, HEMK2, RABL2A, YWHAG, NCDN,
SINHCAF, ARMC6, UBE2G2, SCAF1, LGALS9B, RPS10, UBALD2, IMPDH2, TEDC2, HMBS, TBL1XR1, PDS5A, CD276
